# regulation of receptor recycling

Organism: Bos taurus
Source: Gene Ontology annotations
Aspect: biological process
Evidence codes: IBA biological aspect of ancestor; IEA electronic annotation; ISS sequence or structural similarity

Any process that modulates the frequency, rate, or extent of receptor recycling.

Genes annotated directly (2):
- LAMTOR1 (late endosomal/lysosomal adaptor, MAPK and MTOR activator 1): involved in, IEA; ISS; IBA
- TBC1D16 (TBC1 domain family member 16): involved in, IEA

Further genes annotated to more specific terms (8):
LDLR, VAMP3, INPP5F, TRAT1, SCRIB, POPDC1, RAMP3, SNCA

Identifier: GO:0001919
Parent terms: is a regulation of signaling; is a regulation of macromolecule metabolic process
Regulates: regulates receptor recycling
Child terms with annotated genes: negative regulation of receptor recycling (2); positive regulation of receptor recycling (6)
